GO term: [acyl-carrier-protein] S-malonyltransferase activity
Species: Drosophila melanogaster
Database: Gene Ontology annotations
Description: Catalysis of the reaction: malonyl-CoA + [acyl-carrier protein] = CoA + malonyl-[acyl-carrier protein].
Identifier: GO:0004314
Synonyms: [acyl-carrier protein] S-malonyltransferase activity; ACP S-malonyltransferase activity
Parent terms: is a S-malonyltransferase activity
Aspect: molecular function
Evidence codes: IBA biological aspect of ancestor; IEA electronic annotation; ISS sequence or structural similarity

Genes annotated directly (2):
- FASN1 (Fatty acid synthase 1): enables, IEA
- beg (bad egg): enables, IEA; ISS; IBA
